GOBP_NEGATIVE_REGULATION_OF_TYROSINE_PHOSPHORYLATION_OF_STAT_PROTEIN
Mus musculus, MSigDB 2026.2.Mm, GO biological process

negative regulation of tyrosine phosphorylation of STAT protein

Exact source: GO:0042532

Members (7):
Cav1, Ggnbp2, Parp14, Pibf1, Ptpn2, Socs1, Traf3ip1
